Organism: Canis lupus familiaris
Source: Gene Ontology annotations
Aspect: molecular function
Evidence codes: IEA electronic annotation

Genes annotated directly (1):
- IL3RA: enables, IEA

GO term: interleukin-3 receptor activity
Combining with interleukin-3 and transmitting the signal from one side of the membrane to the other to initiate a change in cell activity.
Identifier: GO:0004912
Synonyms: IL-3 receptor activity; IL-3R
Parent terms: is a cytokine receptor activity
